DMAP1 (Homo sapiens): relations recorded in curated interaction databases

DMAP1 interacts with ACTA1 (BioGRID) [PMID 14966270]; ACTB (BioGRID/HPRD) [PMID 12963728, 14966270, 20946988, 35271311, 35831314]; ACTC1 (BioGRID) [PMID 30890647]; ACTG1 (BioGRID) [PMID 20946988]; ACTL6A (IntAct/BioGRID/HPRD) [PMID 12963728, 14966270, 15647280, 16230350, 29028833, 33961781 and 1 more]; ACTL6B (BioGRID) [PMID 33961781]; ACTR5 (HPRD) [PMID 16230350]; ACTR6 (IntAct/BioGRID/HPRD) [PMID 15647280, 16230350, 24463511, 26186194, 28514442, 33961781]; ACTR8 (HPRD) [PMID 16230350]; AFF4 (BioGRID) [PMID 35831314]; AJUBA (BioGRID) [PMID 33961781]; ANP32A (BioGRID) [PMID 26344197]; ANP32B (BioGRID) [PMID 26344197]; ANP32E (IntAct/BioGRID) [PMID 24463511, 26344197]; AR (IntAct/BioGRID) [PMID 33640491]; ARFIP2 (IntAct/BioGRID) [PMID 32296183]; ARHGEF1 (BioGRID) [PMID 33961781]; ARL6IP5 (BioGRID) [PMID 33961781]; BCL7B (BioGRID) [PMID 33961781]; BFSP2 (IntAct/BioGRID) [PMID 32296183]; BRD2 (BioGRID) [PMID 30554943]; BRD3 (BioGRID) [PMID 26344197, 30554943]; BRD4 (BioGRID) [PMID 26344197, 30554943, 32416067]; BRD8 (IntAct/BioGRID/HPRD) [PMID 12963728, 14966270, 15647280, 16230350, 20946988, 24463511 and 3 more]; BTG3 (IntAct) [PMID 35914814].
DMAP1 interacts with C1orf216 (IntAct/BioGRID) [PMID 32296183]; C9orf78 (BioGRID) [PMID 35241646]; CALM1 (BioGRID) [PMID 35271311]; CALM2 (BioGRID) [PMID 35271311]; CALM3 (BioGRID) [PMID 35271311]; CARD8 (BioGRID) [PMID 26186194]; CCHCR1 (IntAct/BioGRID) [PMID 32296183]; CDC5L (IntAct) [PMID 20467437]; CDCA7L (IntAct/BioGRID) [PMID 32296183]; CETN3 (BioGRID) [PMID 33961781]; CFDP1 (BioGRID) [PMID 22939629]; CHAF1A (BioGRID) [PMID 19845771]; CLTCL1 (BioGRID) [PMID 33961781]; CLU (IntAct) [PMID 31413325]; CPNE2 (BioGRID) [PMID 33961781]; CPS1 (BioGRID) [PMID 33961781]; CSGALNACT1 (BioGRID) [PMID 33961781]; CSNK2A1 (BioGRID) [PMID 35831314]; DAXX (IntAct/BioGRID/HPRD) [PMID 14978102, 15033475, 32296183, 35831314]; DENR (BioGRID) [PMID 22939629]; DISC1 (IntAct) [PMID 31413325]; DNM1 (BioGRID) [PMID 33961781]; DNMT1 (BIND/BioGRID/HPRD) [PMID 10888872, 14734556, 14978102, 33961781]; DOT1L (BioGRID) [PMID 35850772]; DR1 (BioGRID) [PMID 33961781].
DMAP1 interacts with EIF2B5 (BioGRID) [PMID 35831314]; ELF4 (IntAct/BioGRID) [PMID 35140242]; EP400 (IntAct/BioGRID/HPRD) [PMID 12963728, 14966270, 15647280, 16230350, 20946988, 24463511 and 2 more]; EPC1 (IntAct/BioGRID/HPRD) [PMID 12963728, 14966270, 15647280, 16230350, 20946988, 24463511 and 3 more]; EPC2 (IntAct/BioGRID/HPRD) [PMID 14966270, 15647280, 20946988, 24463511, 33961781]; ESR1 (IntAct/BioGRID) [PMID 31527615]; ESR2 (BioGRID) [PMID 29509190]; EXOC8 (IntAct/BioGRID) [PMID 32296183]; EZH2 (BioGRID) [PMID 27634302]; FOXK2 (IntAct/BioGRID) [PMID 25609649]; FOXO6 (IntAct/BioGRID) [PMID 25609649]; FOXR1 (IntAct/BioGRID) [PMID 25609649, 26186194, 28514442, 33961781]; FOXR2 (IntAct/BioGRID) [PMID 26186194, 28514442, 33961781]; FTL (BioGRID) [PMID 33961781]; GAS8 (IntAct/BioGRID) [PMID 32296183]; GINS4 (IntAct/BioGRID) [PMID 32296183]; GNB2 (BioGRID) [PMID 33961781]; GORASP1 (BioGRID) [PMID 33961781]; H1-1 (IntAct/BioGRID) [PMID 30021884]; H1-6 (IntAct/BioGRID) [PMID 24981860]; H2AX (BioGRID) [PMID 19845771, 28242625]; H2AZ1 (IntAct/BioGRID) [PMID 22467210, 24463511, 28242625, 33961781]; H2BC1 (IntAct/BioGRID) [PMID 26186194, 28514442, 33961781]; H2BC10 (IntAct/BioGRID) [PMID 24463511, 33961781, 34079125]; H2BC26 (BioGRID) [PMID 33961781].
DMAP1 interacts with H2BC3 (BioGRID) [PMID 27248496]; H2BC4 (IntAct/BioGRID) [PMID 24463511, 33961781, 34079125]; H2BC6 (IntAct/BioGRID) [PMID 24463511, 33961781, 34079125]; H2BC7 (IntAct/BioGRID) [PMID 24463511, 33961781, 34079125]; H2BC8 (IntAct/BioGRID) [PMID 24463511, 33961781, 34079125]; H3-3A (BioGRID) [PMID 36089195]; H3-3B (BioGRID) [PMID 36089195]; H3C1 (IntAct/BioGRID) [PMID 24463511, 29568061, 36089195]; H3C10 (IntAct/BioGRID) [PMID 24463511, 29568061, 36089195]; H3C11 (IntAct/BioGRID) [PMID 24463511, 29568061, 36089195]; H3C12 (IntAct/BioGRID) [PMID 24463511, 29568061, 36089195]; H3C2 (IntAct/BioGRID) [PMID 24463511, 29568061, 36089195]; H3C3 (IntAct/BioGRID) [PMID 24463511, 29568061, 36089195]; H3C4 (IntAct/BioGRID) [PMID 24463511, 29568061, 36089195]; H3C6 (IntAct/BioGRID) [PMID 24463511, 29568061, 36089195]; H3C7 (IntAct/BioGRID) [PMID 24463511, 29568061, 36089195]; H3C8 (IntAct/BioGRID) [PMID 24463511, 29568061, 36089195]; H4C1 (IntAct/BioGRID) [PMID 24463511, 30804502]; H4C11 (IntAct/BioGRID) [PMID 24463511, 30804502]; H4C12 (IntAct/BioGRID) [PMID 24463511, 30804502]; H4C13 (IntAct/BioGRID) [PMID 24463511, 30804502]; H4C14 (IntAct/BioGRID) [PMID 24463511, 30804502]; H4C15 (IntAct/BioGRID) [PMID 24463511, 30804502]; H4C16 (IntAct/BioGRID) [PMID 24463511, 30804502]; H4C2 (IntAct/BioGRID) [PMID 24463511, 30804502].
DMAP1 interacts with H4C3 (IntAct/BioGRID) [PMID 24463511, 30804502]; H4C4 (IntAct/BioGRID) [PMID 24463511, 30804502]; H4C5 (IntAct/BioGRID) [PMID 24463511, 30804502]; H4C6 (IntAct/BioGRID) [PMID 24463511, 30804502]; H4C8 (IntAct/BioGRID) [PMID 24463511, 30804502]; H4C9 (IntAct/BioGRID) [PMID 24463511, 30804502]; HDAC1 (BioGRID) [PMID 17371848]; HDAC2 (HPRD) [PMID 10888872]; HDGFL2 (BioGRID) [PMID 33961781]; HECW2 (BioGRID) [PMID 24163370]; HNF4A (BIND/IntAct/BioGRID) [PMID 14988562, 35140242]; HSF2BP (IntAct/BioGRID) [PMID 32296183]; HSPA1A (HPRD) [PMID 12963728]; HSPA1B (HPRD) [PMID 12963728]; HSPB1 (IntAct/BioGRID) [PMID 25277244]; ING1 (BioGRID/HPRD) [PMID 14665632]; ING3 (IntAct/BioGRID/HPRD) [PMID 12963728, 14966270, 15647280, 16230350, 16387653, 20946988 and 3 more]; ING5 (BioGRID) [PMID 33961781]; INO80B (HPRD) [PMID 16230350]; INO80C (HPRD) [PMID 16230350]; INO80E (HPRD) [PMID 16230350]; IPO9 (IntAct) [PMID 24463511]; JAZF1 (BioGRID) [PMID 31281901, 33961781]; JUN (IntAct) [PMID 25609649]; KAT5 (IntAct/BioGRID/HPRD) [PMID 12963728, 14966270, 15647280, 16230350, 20946988, 24463511 and 4 more].
DMAP1 interacts with KIF14 (BioGRID) [PMID 31586073]; KLC2 (BioGRID) [PMID 33961781]; KLF12 (IntAct/BioGRID) [PMID 35140242]; KLF6 (IntAct/BioGRID) [PMID 35140242]; KLF8 (IntAct/BioGRID) [PMID 35140242]; KLHL15 (BioGRID) [PMID 33961781]; KRT75 (IntAct/BioGRID) [PMID 32296183]; LMNB1 (IntAct/BioGRID) [PMID 32296183]; LRSAM1 (IntAct/BioGRID) [PMID 32296183]; MACROH2A1 (BioGRID) [PMID 28242625]; MAD2L1 (BioGRID) [PMID 33961781]; MAX (BIND/IntAct/BioGRID) [PMID 12808131, 20946988, 25609649, 29028833]; MBTD1 (IntAct/BioGRID) [PMID 27153538, 33961781, 35705031]; MEAF6 (IntAct/BioGRID/HPRD) [PMID 12963728, 14966270, 15647280, 16230350, 28514442, 33961781]; MEN1 (BioGRID) [PMID 35850772]; MIS18A (IntAct/BioGRID) [PMID 32296183]; MKI67 (IntAct/BioGRID) [PMID 26949251]; MMGT1 (IntAct/BioGRID) [PMID 26496610]; MNAT1 (BioGRID) [PMID 17371848]; MORF4L1 (IntAct/BioGRID/HPRD) [PMID 12963728, 14966270, 15647280, 16230350, 17573780, 24463511 and 4 more]; MORF4L2 (IntAct/BioGRID/HPRD) [PMID 12963728, 15647280, 16230350, 17573780, 24463511, 28514442 and 1 more]; MRGBP (IntAct/BioGRID/HPRD) [PMID 12963728, 15647280, 16230350, 17573780, 24463511, 26344197 and 2 more]; MYC (BIND/IntAct/BioGRID) [PMID 12808131, 20946988, 30415952, 35140242, 36424410]; MYCL (IntAct/BioGRID) [PMID 28514442, 33961781]; NAP1L1 (IntAct) [PMID 24463511].
DMAP1 interacts with NAP1L2 (IntAct/BioGRID) [PMID 32296183]; NDUFAF7 (BioGRID) [PMID 33961781]; NFATC2IP (IntAct/BioGRID) [PMID 28514442, 33961781]; NFIX (IntAct/BioGRID) [PMID 35140242]; NFRKB (HPRD) [PMID 16230350]; NLRP3 (IntAct/BioGRID) [PMID 26496610]; OGT (BioGRID) [PMID 32994395]; P4HA3 (IntAct/BioGRID) [PMID 28514442, 33961781]; PARP1 (IntAct) [PMID 24463511]; PCNA (BioGRID) [PMID 19845771]; PFDN1 (IntAct/BioGRID) [PMID 32296183]; PIBF1 (BioGRID) [PMID 32296183]; PIPSL (BioGRID) [PMID 33961781]; PLAC1 (IntAct/BioGRID) [PMID 26186194, 28514442, 33961781]; PLCB3 (BioGRID) [PMID 33961781]; PLEKHA4 (BioGRID) [PMID 31091453]; PPP2CA (BioGRID) [PMID 33961781]; PPP2R2D (IntAct/BioGRID) [PMID 19156129, 28330616, 28514442, 33961781]; PRKDC (IntAct) [PMID 24463511]; PUS7 (BioGRID) [PMID 33961781]; QPRT (BioGRID) [PMID 26186194]; RAMP2 (HPRD) [PMID 16230350]; REST (BioGRID) [PMID 27976729]; RGS6 (BIND/BioGRID/HPRD) [PMID 14734556]; RNF2 (BioGRID) [PMID 24457600].
DMAP1 interacts with RTF2 (BioGRID) [PMID 33961781]; RUVBL1 (IntAct/BioGRID/HPRD) [PMID 12963728, 14966270, 15647280, 16230350, 17643375, 19845771 and 7 more]; RUVBL2 (IntAct/BioGRID/HPRD) [PMID 12963728, 14966270, 15647280, 16230350, 17643375, 22939629 and 7 more]; SAAL1 (BioGRID) [PMID 32296183]; SBK3 (IntAct/BioGRID) [PMID 32296183]; SIRT6 (BioGRID) [PMID 34244565]; SLC16A11 (IntAct) [PMID 28666119]; SLTM (BioGRID) [PMID 35831314]; SMARCAD1 (BioGRID) [PMID 21549307]; SNW1 (IntAct) [PMID 20467437]; SOX2 (BioGRID) [PMID 23884650]; SPAG9 (BioGRID) [PMID 33961781]; SPG11 (IntAct); SRC (BioGRID) [PMID 33961781]; SRCAP (IntAct/BioGRID/HPRD) [PMID 14966270, 15647280, 16230350, 20946988, 22939629, 24463511 and 3 more]; SRP54 (BioGRID) [PMID 33961781]; SSRP1 (IntAct) [PMID 24463511]; SUOX (IntAct/BioGRID) [PMID 32296183]; SUPT16H (IntAct) [PMID 24463511]; TAF1 (BIND) [PMID 12808131]; TBX5 (BioGRID) [PMID 35182466]; TCEANC (IntAct/BioGRID) [PMID 32296183]; TCHP (IntAct/BioGRID) [PMID 32296183]; TERF2IP (BioGRID) [PMID 34079125]; TGOLN2 (BioGRID) [PMID 35696571].
DMAP1 interacts with TIPARP (BioGRID) [PMID 35439318]; TLK2 (IntAct/BioGRID) [PMID 32296183]; TOLLIP (BioGRID) [PMID 33545068]; TOMM34 (BioGRID/HPRD) [PMID 11913976]; TPD52 (BioGRID) [PMID 33961781]; TRAF3IP1 (IntAct/BioGRID) [PMID 31413325, 33961781]; TRIM21 (IntAct/BioGRID) [PMID 32296183]; TRIM29 (BioGRID) [PMID 26095369]; TROAP (HPRD) [PMID 16230350]; TRRAP (IntAct/BioGRID/HPRD) [PMID 12963728, 14966270, 15647280, 16230350, 20946988, 24463511 and 2 more]; TSG101 (IntAct/BioGRID/HPRD) [PMID 10888872, 15033475]; TSGA10IP (IntAct/BioGRID) [PMID 32296183]; TUFT1 (BioGRID) [PMID 33961781]; TXLNA (IntAct/BioGRID) [PMID 32296183]; TXLNB (IntAct/BioGRID) [PMID 32296183]; URI1 (BioGRID/HPRD) [PMID 15367675]; UTP25 (BioGRID) [PMID 24981860]; VPS72 (IntAct/BioGRID/HPRD) [PMID 15647280, 16230350, 20946988, 22939629, 24463511, 26344197 and 3 more]; XRCC5 (IntAct) [PMID 24463511]; XRCC6 (IntAct) [PMID 24463511]; YEATS4 (IntAct/BioGRID/HPRD) [PMID 12963728, 14966270, 15647280, 16230350, 24463511, 26186194 and 4 more]; YIF1A (HPRD) [PMID 12963728]; YY1 (IntAct/BioGRID) [PMID 35140242]; ZNF428 (BioGRID) [PMID 35831314]; ZNHIT1 (IntAct/BioGRID/HPRD) [PMID 15647280, 16230350, 24463511, 28561026, 33961781].
DMAP1 interacts with ZRANB1 (BioGRID) [PMID 35944360].
DMAP1 is in a complex with ACTB (IntAct) [PMID 12963728, 14681455, 14966270, 15647280, 27153538]; ACTL6A (IntAct/CORUM) [PMID 12963728, 14681455, 14966270, 15647280, 16387653, 16634648 and 3 more]; ACTR6 (IntAct) [PMID 14681455, 15647280, 16634648, 17101442, 25176633]; BRD8 (IntAct/CORUM) [PMID 12963728, 14681455, 14966270, 15647280, 16387653, 27153538]; DAXX (CORUM) [PMID 14978102]; DNMT1 (CORUM) [PMID 14734556, 14978102]; EP400 (IntAct/CORUM) [PMID 12963728, 14681455, 14966270, 15647280, 16387653, 27153538]; EPC1 (IntAct/CORUM) [PMID 12963728, 14681455, 14966270, 15647280, 16387653, 27153538]; EPC2 (IntAct/CORUM) [PMID 12963728, 14681455, 14966270, 15647280, 16387653, 27153538]; ING3 (IntAct/CORUM) [PMID 12963728, 14681455, 14966270, 15647280, 16387653, 27153538]; KAT5 (IntAct/CORUM) [PMID 12963728, 14681455, 14966270, 15647280, 16387653, 27153538]; MBTD1 (IntAct) [PMID 12963728, 14681455, 14966270, 15647280, 27153538]; MEAF6 (IntAct/CORUM) [PMID 12963728, 14681455, 14966270, 15647280, 16387653, 27153538]; MORF4L1 (IntAct/CORUM) [PMID 12963728, 14681455, 14966270, 15647280, 16387653, 27153538]; MORF4L2 (IntAct/CORUM) [PMID 12963728, 14681455, 14966270, 15647280, 27153538]; MRGBP (IntAct/CORUM) [PMID 12963728, 14681455, 14966270, 15647280, 27153538]; RGS6 (CORUM) [PMID 14734556]; RUVBL1 (IntAct/CORUM) [PMID 12963728, 14681455, 14966270, 15647280, 16387653, 16634648 and 3 more]; RUVBL2 (IntAct/CORUM) [PMID 12963728, 14681455, 14966270, 15647280, 16387653, 16634648 and 3 more]; SRCAP (IntAct/CORUM) [PMID 14681455, 14966270, 15647280, 16634648, 17101442, 25176633]; TRRAP (IntAct/CORUM) [PMID 12963728, 14681455, 14966270, 15647280, 16387653, 27153538]; VPS72 (IntAct/CORUM) [PMID 12963728, 14681455, 14966270, 15647280, 16634648, 17101442 and 2 more]; YEATS4 (IntAct/CORUM) [PMID 12963728, 14681455, 14966270, 15647280, 16387653, 16634648 and 3 more]; ZNHIT1 (IntAct) [PMID 14681455, 15647280, 16634648, 17101442, 25176633].